Compounds and their targets, DrugCentral
Organism: Bos taurus
Each line gives the genes, then the name.

GABA-A receptor; anion channel (GABRA1|GABRB1|GABRA2|GABRA3|GABRA4|GABRG2; pKi 10.05; ion channel) -> flumazenil
Potassium channel subfamily K member 2 (Kcnk2; pIC50 5.6; ion channel) -> flunarizine
Progesterone receptor (PGR; pKi 7.328; transcription factor) -> flunisolide
Progesterone receptor (PGR; pKi 8.475; transcription factor) -> fluocinolone acetonide
Progesterone receptor (PGR; pKi 8.538; transcription factor) -> fluocinonide
Progesterone receptor (PGR; pKi 6.975; transcription factor) -> fluorometholone
D(1A) dopamine receptor (DRD1; pKi 7.75; gpcr) -> flupentixol
Purine nucleoside phosphorylase (PNP; pKi 10.64; enzyme) -> forodesine
Acetylcholinesterase (ACHE; pIC50 5.06; enzyme) -> galantamine
Dihydrofolate reductase (DHFR; pIC50 4.6; enzyme) -> gentamicin
Progesterone receptor (PGR; pKi 9.917; transcription factor) -> halcinonide
5-hydroxytryptamine receptor 2A (HTR2A; pIC50 7.52; gpcr) -> haloperidol
Alpha-1A adrenergic receptor (ADRA1A; pIC50 7.7; gpcr) -> haloperidol
D(2) dopamine receptor (DRD2; pKi 9.52; gpcr) -> haloperidol
Dopamine receptor (DRD2|DRD1; pIC50 8.74; gpcr) -> haloperidol
Lactoperoxidase (LPO; pIC50 5.92; enzyme) -> hydralazine
Progesterone receptor (PGR; pKi 8.81; transcription factor) -> hydroxyprogesterone caproate
Prostaglandin G/H synthase 1 (PTGS1; pIC50 5.54; enzyme) -> ibuprofen
Prostaglandin G/H synthase 2 (PTGS2; pIC50 5.96; enzyme) -> ibuprofen
Serum albumin (ALB; pIC50 5.52; secreted) -> ibuprofen
5-hydroxytryptamine receptor 2A (HTR2A; pIC50 6.21; gpcr) -> ifenprodil
5-hydroxytryptamine receptor 2A (HTR2A; pIC50 8.05; gpcr) -> iloperidone
Aldose reductase (AKR1B1; pIC50 5.3; enzyme) -> indomethacin
Cyclooxygenase (PTGS1|PTGS2; pIC50 6.37; enzyme) -> indomethacin
Prostaglandin G/H synthase 1 (PTGS1; pIC50 8.39; enzyme) -> indomethacin
Alpha-1A adrenergic receptor (ADRA1A; pKi 7.92; gpcr) -> indoramin
Beta-2 adrenergic receptor (ADRB2; pKd 6.48; gpcr) -> isoprenaline
Cytochrome P450 11B1 (CYP11B1; pIC50 6.82; enzyme) -> ketoconazole
Cyclooxygenase (PTGS1|PTGS2; pIC50 5.47; enzyme) -> ketoprofen
Prostaglandin F2-alpha receptor (PTGFR; pKi 7.01; gpcr) -> latanoprost
Prostaglandin F2-alpha receptor (PTGFR; pKi 7.01; gpcr) -> latanoprostene bunod
Alkaline phosphatase, tissue-nonspecific isozyme (ALPL; pIC50 4.72; enzyme) -> levamisole
Progesterone receptor (PGR; pKi 9.339; transcription factor) -> levonorgestrel
D(1A) dopamine receptor (DRD1; pKi 4.3; gpcr) -> levosulpiride
Prostaglandin G/H synthase 1 (PTGS1; pIC50 4.03; enzyme) -> linolenic acid
Calmodulin (CALM; pKd 5.46; cytosolic other) -> loperamide
Type-1 angiotensin II receptor (AGTR1; pIC50 7.02; gpcr) -> losartan
Calmodulin (CALM; pKd 5.54; cytosolic other) -> lubeluzole
Carbonic anhydrase 4 (CA4; pKi 5.55; enzyme) -> mafenide
5-lipoxygenase (Q9BEG3; pIC50 6.4; enzyme) -> masoprocol
